microRNA set: regulation of histone acetylation (GO:0035065)
Species: Rattus norvegicus
Database: miEAA, GO Annotations indirect mature

microRNAs (2):
- rno-miR-145-5p
- rno-miR-9a-5p
